centronuclear myopathy 2
Xenopus tropicalis, Alliance of Genome Resources disease annotations

An autosomal recessive centronuclear myopathy that has material basis in homozygous or compound heterozygous mutation in BIN1 on 2q14.3.

Identifier: DOID:0111220
Synonyms: autosomal recessive centronuclear myopathy 2; BIN1-RELATED CONDITION; CNM2
Parent terms: is a autosomal recessive centronuclear myopathy; is a congenital structural myopathy
Evidence codes: IEA electronic annotation

Associated genes (3):
- amph (amphiphysin): implicated via orthology, IEA based on Amph (Dme)
- bin2 (bridging integrator 2): implicated via orthology, IEA based on Amph (Dme)
- bin1 (bridging integrator 1): implicated via orthology, IEA based on Amph (Dme), BIN1 (Hsa)
